# xmni

Organism: Homo sapiens
Source: Harmonizome dataset GeneRIF Biological Term Annotations
Set type: biological term
Association: gene-biological term associations from literature-supported statements describing functions of genes
Measurement: association by literature curation

Genes (9):
APOA1, F9, HBB, BCL11A, MYB, HBG2, HBG1, APOA5, HBS1L
